Organism: Rattus norvegicus
Source: Alliance of Genome Resources disease annotations
Evidence codes: IEA electronic annotation

Associated genes (1):
- Micu1 (mitochondrial calcium uptake 1): implicated via orthology, IEA based on MICU1 (Dme), MICU1 (Hsa)

Disease: myopathy with extrapyramidal signs
A myopathy characterized by early childhood onset of proximal muscle weakness, with development of progressive extrapyramidal motor signs in most patients, and learning disabilities that has material basis in compound heterozygous or homozygous mutation in the MICU1 gene on chromosome 10q22.1.
Identifier: DOID:0111335
Synonyms: MICU1-RELATED CONDITION; MICU1-RELATED DISORDERS; MPXPS; proximal myopathy with extrapyramidal signs
Parent terms: is a autosomal recessive disease; is a myopathy; is a Muscle Weakness
